ATF7IP (Homo sapiens): relations recorded in MSigDB transcription factor motif sets

ATF7IP has its expression controlled by ARNT; FOXJ1; FOXO1; FOXO4; GTF3A; MAX; MYC; MYOD1; NR3C1; NRF1; PAX2; PDX1; PGR; PITX2; POU2F1; POU3F2; REPIN1; RUNX1; SP1; SREBF1; SRY; TFAP4; UBP1.